# ZBTB21 (zinc finger and BTB domain containing 21)

Organism: Homo sapiens
Source: ChEA3, ARCHS4 co-expression library
Content: the 300 genes whose expression follows the factor's most closely across public RNA-seq samples

Co-expressed genes (300):
KLHL15, DYRK1A, TRAPPC10, USP25, RNGTTP1, METTL21AP1, RPL12P9, MRPL51P2, SLC5A3, SON, BACH1, RPL18AP2, SLC6A6P1, KRTAP20-1, AFF4, KRTAP19-8, PPP1R2P2, MED13, KRTAP22-1, NUFIP2, RLIM, PDXK, FDX1P2, RBPMSLP, PPP1R15B,
SYNJ1, SPEN, NUP153, KRTAP22-2, KRTAP19-11P, BRWD1, FBXW11P1, CYCSP41, URB1, ARL5B, SDE2, PWP2, BCLAF1, CHODL, BCOR, KRTAP27-1, TSPEAR, LTN1, KRTAP8-2P, NCAM2, CHD1, KRTAP6-1, KRTAP20-4, TCP10L, KRTAP13-6P,
MORC3, KCNE2, ZBTB10, RPS26P5, PCBP2P1, DPRXP5, USP16, KRTAP19-6, KRTAP21-2, MTND6P21, KMT2C, SPTY2D1, HSF2BP, RBM15, CCNT1, EXOC8, ETF1, ITSN1, ZNF711, HUWE1, RLF, SLC25A15P4, TIPARP, DSCR8, DDX21,
RANBP2, KRTAP20-2, ELL2, ZDBF2, DONSON, GTF3C4, FEM1B, EP300, ZNF299P, TIMM9P2, PURB, RNF6P1, CSRNP1, PAXBP1, SSR4P1, RNF169, HSPA13, LLPHP2, TMED5, JMY, KRTAP20-3, KAT6A, SCAF4, RGPD6, KRTAP19-7,
CFL1, HIVEP1, SMG1, SNX19P1, HIVEP2, CNOT1, UBR4, RIMKLBP1, NUP58, TNFAIP3, AP1G1, ZNF24, TASOR2, PPTC7, MED13L, PFN1, HIPK1, MTCYBP21, CEBPG, RRP1B, PCNT, PRR14L, TCP10L3, CDK12, PRDM2,
PRPF8, BRD2, JMJD1C, SMCR8, FRS2, HMGN1P2, UBR5, MAPK6, ATXN1L, IRS4, SCAF8, NCR3LG1, KRTAP21-3, PPP1CA, KMT2A, WAC, UBA2, OTUD4, MAP3K2, TUBAP1, PANK3, NFAT5, SERF2, VDAC2P1, RBM11,
FNIP1, SLK, ANKRD17, SFPQ, SEC24A, MAPK6P2, ZC3H11A, TRIP12, CHD2, GAPDHP16, DDX3X, AURKAIP1, PDS5A, RPL37P4, ZNF451, SCML1, SMC1A, IRF2BP2, DSTNP1, BTAF1, EIF3A, FOXC1, KIF5B, ASCC3, NR4A2,
PPP4R3A, NSD1, ATP11B, DICER1, UHMK1, SLC7A1, CREB3L2, USP7, BAG5, NDUFA13, LCA5L, PTP4A1, WBP11, IFNAR1, KLF10, SOCS4, ATP13A3, SMG1P2, MRPL41, TCF20, USF1P1, ZFP91, ARCN1, TRRAP, WDR26,
BTF3P6, SUCO, DENND4A, PIP5K1A, RBM12, TICRR, ZBTB11, SERTAD2, ARPC1B, JOSD1, COX6B1, UMODL1, BTG3, THUMPD1P1, MSANTD2P1, ETV3, LAMTOR4, LCOR, EAF1, FAM53C, TRAPPC1, AP2S1, WAPL, PPP1R15A, ZNF460,
ETFB, ZC3H12C, NIPBL, SRCAP, NDUFA11, SREK1, ZNF800, PCBP3, ZNF207, TIAM1, RB1CC1, KLHL11, ICE1, UBQLN1, ANKHD1, HLCS, LMTK2, ECHS1, PAPOLA, SP1, MTND5P1, TP53BP2, KRR1, RNMT, AGPAT3,
ROMO1, EDEM1, BLOC1S1, HNRNPU, FEM1C, COPE, ELK4, ATF4, WNK1, NEMP1, DHX9, CRY1, DUSP5, MYSM1, ZNF644, PRKDC, ZNF292, OST4, GABPA, COXFA4, GPX4, OSBP, ARFGEF3, COX8A, KRTAP6-3,
POM121, NFKBIZ, KRTAP5-14P, GATAD2B, SMIM11, SETD2, ADNP2, IGHD1-1, IGHD1-14, IGHD1-20, IGHD1-26, IGHD1-7, IGHD1OR15-1A, IGHD1OR15-1B, IGHD2-21, IGHD4-11, IGHD4-17, IGHD4-23, IGHD4-4, IGHD4OR15-4A, IGHD4OR15-4B, IGHD5-12, IGHD5-18, IGHD5-24, IGHD5-5
